# establishment of natural killer cell polarity (GO:0001770)

Organism: Homo sapiens
Source: miEAA, GO Annotations indirect mature

microRNAs (38):
hsa-miR-6799-5p, hsa-miR-4649-3p, hsa-miR-3689a-3p, hsa-miR-7977, hsa-miR-3689b-3p, hsa-miR-3929, hsa-miR-6883-5p, hsa-miR-6808-5p, hsa-miR-6785-5p, hsa-miR-887-5p, hsa-miR-4478, hsa-miR-6779-5p, hsa-miR-665, hsa-miR-6884-5p, hsa-miR-4768-3p, hsa-miR-30b-3p, hsa-miR-485-5p, hsa-miR-6780a-5p, hsa-miR-4267, hsa-miR-7106-5p, hsa-miR-4728-5p, hsa-miR-1910-3p, hsa-miR-4722-5p, hsa-miR-6511a-5p, hsa-miR-6893-5p,
hsa-miR-30c-1-3p, hsa-miR-30c-2-3p, hsa-miR-1273h-5p, hsa-miR-7160-5p, hsa-miR-890, hsa-miR-6788-5p, hsa-miR-4999-3p, hsa-miR-149-3p, hsa-miR-2467-3p, hsa-miR-1827, hsa-miR-3689c, hsa-miR-26b-3p, hsa-miR-940
